Organism: Macaca mulatta
Source: Gene Ontology annotations
Aspect: biological process
Evidence codes: IEA electronic annotation

Genes annotated directly (1):
- PLPP6 (phospholipid phosphatase 6): involved in, IEA

GO term: geranyl diphosphate metabolic process
The chemical reactions and pathways involving geranyl diphosphate, the universal precursor of the monoterpenes.
Identifier: GO:0033383
Synonyms: geranyl diphosphate metabolism; geranyldiphosphate metabolic process
Parent terms: is a phospholipid metabolic process; is a terpenoid metabolic process
